GO term: lymphocyte mediated immunity
Species: Canis lupus familiaris
Database: Gene Ontology annotations
Description: Any process involved in the carrying out of an immune response by a lymphocyte.
Identifier: GO:0002449
Parent terms: is a leukocyte mediated immunity
Child terms with annotated genes: natural killer cell mediated immunity (22); T cell mediated immunity (15); B cell mediated immunity (75)
Aspect: biological process
Evidence codes: IEA electronic annotation

Genes annotated directly (1):
- LYST (lysosomal trafficking regulator): involved in, IEA

Further genes annotated to more specific terms (108):
- A0A8I3P0H3
- C1QA (complement C1q A chain)
- A0A8I3PWK4
- A0A8I3PJN5
- FCER1A (Fc epsilon receptor Ia)
- A0A8I3PUN5
- A0A8I3PYF1
- A0A8I3S0G9
- SNAP23 (synaptosome associated protein 23)
- LOC100855476 (C4b-binding protein alpha chain-like)
- IL9R (interleukin 9 receptor)
- NFKBIZ (NFKB inhibitor zeta)
- IL2RB (interleukin 2 receptor subunit beta)
- FCER1G (Fc epsilon receptor Ig)
- A0A8I3P3T7
- A0A8I3S0K3
- A0A8I3S9C3
- LOC100683252 (C-type lectin domain family 9 member A-like)
- A0A8I3PUP2
- A0A8I3PTN6
- PVR (PVR cell adhesion molecule)
- FCGR2B (Fc fragment of IgG receptor IIb)
- C1QC (complement C1q C chain)
- A0A8I3QD99
- A0A8I3PXC6
- ZP2 (zona pellucida glycoprotein 2)
- PRF1 (perforin 1)
- CD19 (CD19 molecule)
- KLRK1 (killer cell lectin like receptor K1)
- A0A8I3PVB5
- A0A8I3PD67
- CTSH (cathepsin H)
- A0A8I3PNS2
- A0A8I3PRE1
- A0A8I3P6V2
- LOC490269 (complement receptor type 2)
- A0A8I3PQA6
- VAV1 (vav guanine nucleotide exchange factor 1)
- P01785
- A0A8I3P4X4
- A0A8I3PXN9
- SANBR (SANT and BTB domain regulator of CSR)
- FCER2 (Fc epsilon receptor II)
- LOC478984 (low affinity immunoglobulin gamma Fc region receptor III)
- A0A8I3P952
- A0A8I3P2M2
- IGHM
- CD2 (CD2 molecule)
- CD40LG (CD40 ligand)
- FCGR1A (Fc fragment of IgG receptor Ia)
- A0A8I3PVG3
- AIRE (autoimmune regulator)
- A0A8I3PDU9
- A0A8I3PL11
- LOC119866326 (NKG2-A/NKG2-B type II integral membrane protein-like)
- A0A8I3QF04
- NECTIN2 (nectin cell adhesion molecule 2)
- JAG1 (jagged canonical Notch ligand 1)
- GZMB (granzyme B)
- A0A8I3Q5E2
- CARD9 (caspase recruitment domain family member 9)
- A0A8I3P501
- STX11 (syntaxin 11)
- LOC100683099 (UL16-binding protein 1)
- CD70 (CD70 molecule)
- A0A8I3PT15
- KIF5B (kinesin family member 5B)
- HCST (hematopoietic cell signal transducer)
- A0A8I3SAS7
- CSF2RB (colony stimulating factor 2 receptor subunit beta)
- KLRD1 (killer cell lectin like receptor D1)
- A0A8I3S6H5
- A0A8I3NRC4
- C1S (complement C1s)
- A0A8I3PV91
- EXOSC6 (exosome component 6)
- A0A8I3P2V1
- A0A8I3QCV8
- A0A8I3PUS1
- A0A8I3PVC4
- A0A8I3QE86
- A0A8I3PXQ9
- A0A8I3P941
- MSH2 (mutS homolog 2)
- LOC102156626 (membrane cofactor protein-like)
- CEBPG (CCAAT enhancer binding protein gamma)
- CORO1A (coronin 1A)
- TRAF3IP2 (TRAF3 interacting protein 2)
- FCRLB (Fc receptor like B)
- A0A8I3S1U9
- A0A8I3P8U3
- A0A8I3NWR3
- P01874
- A0A8I3P2N6
- PLEKHM2 (pleckstrin homology and RUN domain containing M2)
- ARL8B (ADP ribosylation factor like GTPase 8B)
- A0A8I3P4Y5
- ZP3 (zona pellucida glycoprotein 3)
- C1QB (complement C1q B chain)
- MYO1G (myosin IG)
- STXBP2 (syntaxin binding protein 2)
- P01784
- A0A8I3SAS3
- A0A8I3PUA5
- CD8A (CD8 subunit alpha)
- A0A8I3S934
- PIK3CB (phosphatidylinositol-4,5-bisphosphate 3-kinase catalytic subunit beta)
- BATF (basic leucine zipper ATF-like transcription factor)
